Organism: Homo sapiens
Source: Harmonizome dataset COMPARTMENTS Text-mining Protein Localization Evidence Scores
Set type: cellular component
Association: protein-cellular component associations from automated text-mining of biomedical literature
Measurement: association by text-mining

Genes (7):
GOLIM4, GOLGA5, BACE1, COG1, COPE, OCRL, CLN3

Set: integral component of golgi membrane
The component of the Golgi membrane consisting of gene products and protein complexes that have some part that penetrates at least one leaflet of the membrane bilayer. This component includes gene products that are buried in the bilayer with no exposure outside the bilayer. (Gene Ontology, GO_0030173)
